Organism: Mus musculus
Source: miEAA, GO Annotations indirect mature

microRNAs (35):
mmu-let-7b-5p, mmu-miR-106a-5p, mmu-miR-106b-5p, mmu-miR-1195, mmu-miR-124-3p, mmu-miR-125a-5p, mmu-miR-125b-5p, mmu-miR-129-5p, mmu-miR-146a-5p, mmu-miR-17-5p, mmu-miR-181a-5p, mmu-miR-19b-3p, mmu-miR-20a-5p, mmu-miR-223-3p, mmu-miR-23a-3p, mmu-miR-297b-3p, mmu-miR-3082-3p, mmu-miR-3089-5p, mmu-miR-3102-3p, mmu-miR-3471, mmu-miR-351-5p, mmu-miR-362-5p, mmu-miR-375-3p, mmu-miR-376b-3p, mmu-miR-466a-3p,
mmu-miR-466d-3p, mmu-miR-466e-3p, mmu-miR-466n-3p, mmu-miR-467g, mmu-miR-546, mmu-miR-669f-3p, mmu-miR-669m-3p, mmu-miR-709, mmu-miR-875-5p, mmu-miR-93-5p

microRNA set: CCR5 chemokine receptor binding (GO:0031730)
